Organism: Mus musculus
Source: MSigDB 2026.2.Mm, Mammalian Phenotype Ontology

Members (45):
- Adgrb2 (adhesion G protein-coupled receptor B2)
- Adra2c (adrenergic receptor, alpha 2c)
- Arhgef10 (Rho guanine nucleotide exchange factor 10)
- Camk2a (calcium/calmodulin-dependent protein kinase II alpha)
- Cer1 (cerberus 1, DAN family BMP antagonist)
- Chst3 (carbohydrate sulfotransferase 3)
- Cry1 (cryptochrome circadian regulator 1)
- Dgkh (diacylglycerol kinase, eta)
- Dntt (deoxynucleotidyltransferase, terminal)
- Fam3d (FAM3 metabolism regulating signaling molecule D)
- Fgf13 (fibroblast growth factor 13)
- Fkbp5 (FK506 binding protein 5)
- Frzb (frizzled-related protein)
- Fzd3 (frizzled class receptor 3)
- Gabbr1 (gamma-aminobutyric acid type B receptor subunit 1)
- Gabbr2 (gamma-aminobutyric acid type B receptor subunit 2)
- Gad2 (glutamic acid decarboxylase 2)
- Garem2 (GRB2 associated regulator of MAPK1 subtype 2)
- Gnpat (glyceronephosphate O-acyltransferase)
- Gpr158 (G protein-coupled receptor 158)
- Grin2b (glutamate receptor, ionotropic, NMDA2B (epsilon 2))
- Hdac4 (histone deacetylase 4)
- Htr2c (5-hydroxytryptamine (serotonin) receptor 2C)
- Lmtk3 (lemur tyrosine kinase 3)
- Lrtm2 (leucine-rich repeats and transmembrane domains 2)
- Ncald (neurocalcin delta)
- Nos1 (nitric oxide synthase 1, neuronal)
- Oprm1 (opioid receptor, mu 1)
- P2rx7 (purinergic receptor P2X, ligand-gated ion channel, 7)
- Pcdh17 (protocadherin 17)
- Pde1b (phosphodiesterase 1B, Ca2+-calmodulin dependent)
- Phf8 (PHD finger protein 8)
- Pianp (PILR alpha associated neural protein)
- Pitx3 (paired-like homeodomain transcription factor 3)
- Ppp1r9b (protein phosphatase 1, regulatory subunit 9B)
- Rnf180 (ring finger protein 180)
- Slc12a6 (solute carrier family 12, member 6)
- Slitrk2 (SLIT and NTRK-like family, member 2)
- St3gal4 (ST3 beta-galactoside alpha-2,3-sialyltransferase 4)
- Tac1 (tachykinin 1)
- Tafa2 (TAFA chemokine like family member 2)
- Uchl1 (ubiquitin carboxy-terminal hydrolase L1)
- Wfs1 (wolframin ER transmembrane glycoprotein)
- Zfp521 (zinc finger protein 521)
- Zzef1 (zinc finger, ZZ-type with EF hand domain 1)

Gene list: MP_DECREASED_DEPRESSION_RELATED_BEHAVIOR
reduced responses to a stressful situation or stimulus, or increased tendency to seek pleasurable stimuli
Exact source: MP:0014413
